Organism: Homo sapiens
Source: DrugCentral

Targets (12):
- CA1 (carbonic anhydrase 1): pKi 6.3; enzyme
- CA12 (carbonic anhydrase 12): pKi 8.46; enzyme
- CA13 (carbonic anhydrase 13): pKi 7.74; enzyme
- CA14 (carbonic anhydrase 14): pKi 7.57; enzyme
- CA2 (carbonic anhydrase 2): inhibitor; mechanism of action; pKi 9.7; enzyme
- CA3 (carbonic anhydrase 3): pKi 5.1; enzyme
- CA4 (carbonic anhydrase 4): pKi 7.37; enzyme
- CA5A (carbonic anhydrase 5A): pKi 7.38; enzyme
- CA5B (carbonic anhydrase 5B): pKi 7.48; enzyme
- CA6 (carbonic anhydrase 6): pKi 8; enzyme
- CA7 (carbonic anhydrase 7): pKi 8.46; enzyme
- CA9 (carbonic anhydrase 9): pKi 7.28; enzyme

Compound: dorzolamide
